Cricetomys emini: curated Gene Ontology annotations
Source: UniProt-GOA
Evidence codes: ISS sequence or structural similarity

mitochondrial inner membrane (cellular component, GO:0005743)
- MT-CYB (Cytochrome b): located in, ISS
